Organism: Mus musculus
Source: Alliance of Genome Resources disease annotations
Evidence codes: IEA electronic annotation

Associated genes (1):
- Crp (C-reactive protein, pentraxin-related): marker via orthology, IEA based on CRP (Hsa)

Disease: pharyngoconjunctival fever
A viral infectious disease that results in infection located in pharynx or located in conjunctiva, has material basis in Human adenovirus 3 or 7, serotypes of Mastadenovirus blackbeardi, which are transmitted by droplet spread of respiratory secretions or transmitted by fomites. The infection has symptom fever, has symptom lymphadenopathy of the neck, and has symptom headache.
Identifier: DOID:13801
Synonyms: adenoviral pharyngoconjunctivitis; human adenovirus infection; pharyngo conjunctival fever
Parent terms: is a conjunctival disease; is a Adenoviridae Infections
